beta-mannosidase activity
Mus musculus, Gene Ontology annotations

Catalysis of the hydrolysis of terminal, non-reducing beta-D-mannose residues in beta-D-mannosides.

Identifier: GO:0004567
Parent terms: is a mannosidase activity
Aspect: molecular function
Evidence codes: IBA biological aspect of ancestor; IDA direct assay; IEA electronic annotation; ISO sequence orthology

Genes annotated directly (1):
- Manba (mannosidase, beta A, lysosomal): enables, IDA PMID:16377659; IDA PMID:30552791; IDA PMID:3447593; IEA; 2 more
